GO term: intestinal motility
Species: Danio rerio
Database: Gene Ontology annotations
Description: Contractions of the intestinal tract that include peristalsis (moving contents onward) and non-peristaltic movement (moving contents back and forth).
Identifier: GO:0120054
Parent terms: is a digestive system process
Aspect: biological process
Evidence codes: IGI genetic interaction; IMP mutant phenotype

Genes annotated directly (4):
- chd7 (chromodomain helicase DNA binding protein 7): acts upstream of or within, IMP PMID:29660852
- flna (filamin A, alpha (actin binding protein 280)): acts upstream of or within, IMP PMID:35981053
- shank3b (SH3 and multiple ankyrin repeat domains 3b): acts upstream of or within, IGI with ZFIN:ZDB-GENO-200313-2 PMID:30733854
- tfap2b (transcription factor AP-2 beta): acts upstream of or within, IMP PMID:35874825
